UDP-galactose transmembrane transporter activity
Caenorhabditis elegans, Gene Ontology annotations

Enables the transfer of a UDP-galactose from one side of a membrane to the other. UDP-galactose is a substance composed of galactose in glycosidic linkage with uridine diphosphate.

Identifier: GO:0005459
Parent terms: is a pyrimidine nucleotide-sugar transmembrane transporter activity
Aspect: molecular function
Evidence codes: IBA biological aspect of ancestor; IDA direct assay

Genes annotated directly (2):
- sqv-7 (UDP-sugar transporter sqv-7): enables, IDA PMID:11259660
- srf-3 (UDP-galactose/UDP-N-acetylglucosamine transporter srf-3): enables, IDA PMID:15123614; IBA

Genes annotated directly: enables, IBA (7):
- hut-1 (UAA transporter)
- nstp-3 (UDP-galactose transporter)
- nstp-4 (UDP-N-acetylglucosamine/UDP-N-acetylgalactosaminetransporter nstp-4)
- nstp-5 (UDP-galactose transporter)
- nstp-6 (Nucleotide Sugar TransPorter family)
- nstp-7 (Nucleotide Sugar TransPorter family)
- nstp-8 (Nucleotide Sugar TransPorter family)
